# hypomyelinating leukodystrophy 26

Organism: Homo sapiens
Source: Alliance of Genome Resources disease annotations
Evidence codes: IAGP association of genotype and phenotype

A hypomyelinating leukodystrophy characterized by severe psychomotor delay, predominantly involving motor and expressive language development, cerebral and cerebellar atrophy, and corpus callosum hypoplasia that has material basis in homozygous mutation in the SLC35B2 gene on chromosome 6p21.

Associated genes (1):
- SLC35B2 (solute carrier family 35 member B2): implicated, IAGP

Identifier: DOID:0070403
Synonyms: Chondrodysplasia with hypomyelinating leukodystrophy; HLD26; Hypomyelinating leukodystrophy 26 with chondrodysplasia
Parent terms: is a autosomal recessive disease; is a hypomyelinating leukodystrophy; is a osteochondrodysplasia
